# histone H4K20 methyltransferase activity

Organism: Bos taurus
Source: Gene Ontology annotations
Aspect: molecular function
Evidence codes: IBA biological aspect of ancestor; IEA electronic annotation; ISS sequence or structural similarity

Catalysis of the reaction: S-adenosyl-L-methionine + histone H4 L-lysine (position 20) = S-adenosyl-L-homocysteine + histone H4 N6-methyl-L-lysine (position 20). This reaction is the addition of a methyl group to the lysine residue at position 20 of the histone H4 protein.

Genes annotated directly (5):
- KMT5A (lysine methyltransferase 5A): enables, IEA; IBA
- KMT5B (lysine methyltransferase 5B): enables, IEA; IBA; ISS
- KMT5C (lysine methyltransferase 5C): enables, IEA; IBA
- SETD4 (SET domain containing 4): enables, IBA
- SMYD5 (SMYD family member 5): enables, IEA; IBA

Further genes annotated to more specific terms (5):
- TP53BP1 (tumor protein p53 binding protein 1)
- G3X834
- PRDM6 (PR/SET domain 6)
- PRDM9 (PR domain containing 9)
- A0AAA9SSU7

Identifier: GO:0042799
Synonyms: histone H4 lysine 20-specific methyltransferase activity; histone H4K20 methylation; histone lysine N-methyltransferase activity (H4-K20 specific); histone methylase activity (H4-K20 specific); histone methyltransferase activity (H4-K20 specific); histone-H4K20 methyltransferase activity
Parent terms: is a protein-lysine N-methyltransferase activity; is a histone H4 methyltransferase activity
Child terms with annotated genes: histone H4K20me methyltransferase activity (6); histone H4K20 trimethyltransferase activity (1); histone H4K20 monomethyltransferase activity (7)
